ZNF687 (zinc finger protein 687)
Homo sapiens, ChEA3 tissue library, ovary

Content: genes co-expressed with the factor in samples of this tissue

Co-expressed genes (300):
RAB40C, EPN3, TSC2, ARHGEF17, CHPF, CASKIN2, MEX3A, EPHB4, INTS1, CBX2, NOTCH3, HCFC1, VASN, LDB1, PTPN23, ATP13A1, EHMT2, WIZ, TBC1D16, IRF2BPL, CTDSP1, FAM171A2, CLIP3, LRPAP1, ASPNAT,
CD276, TCEA2, ERF, SHISA5, FAAP100, WDR6, PRKAR1B, PIGQ, DVL3, PKD1P1, CAMSAP3, SEMA4C, TTYH3, RUSF1, LRRTM1, KIAA2013, FASN, RFX1, ZER1, CXXC5, WFS1, RTN4R, TRRAP, TNRC18, GTPBP6,
DNAAF5, CRAMP1, ZNF512B, NR2F6, CCDC71, RPTOR, ISYNA1, NCOR2, IRF2BP1, PLXND1, DENND4B, PEX10, DMWD, ARMC5, RAB11B, ZBTB12, GLIS2, WDR24, ADGRL1, GNB2, PKD1P6, CORO1B, ZNF853, FBN3, AHDC1,
E4F1, LAMB2, SCAP, ZNF703, HDAC5, PDZD4, NAA60, MED12, CHERP, GPRC5B, VANGL2, MIB2, PTOV1, JUP, BRD4, ZMIZ1, RASSF10, FGFRL1, PI4KB, PRR12, CDC42EP4, NELFB, KEAP1, RBM38, BRAT1,
LSM14B, FOXP4, MAFIP, BCL9L, NTN3, AKT1, RAI1, TLE5, KCNJ12, ULK1, PDK2, MGRN1, ATN1, MED16, MAZ, FAM43A, PTPRS, BRF1, SCARF2, PLXNB1, REPIN1, RP11-1212A22.1, ELOA3P, B4GALNT4, PKN1,
CABLES2, BTBD2, SLC35H1, SIX5, FLRT1, SLC38A10, ZNF358, CHTF18, EFEMP2, CICP14, TRIL, FKBP8, UPF1, LLGL1, LRP3, ZNF786, HACL2, FZD2, HS6ST1, AC012358.4, EHMT1, MCM2, CDC5L, SLC45A4, TYSND1,
CASKIN1, C1orf159, ABHD8, HDAC4, ZNF362, GOLGA2P7, ZIC1, MAP1S, GAS1, TMEM175, ADRA2C, ZSCAN25, ZBTB7B, BMP7, DDR1, KDM4B, LRFN3, DGCR2, TMEM201, NOTCH1, TELO2, SNHG33, RXRA, IDUA, SOX12,
PACS2, PCNX3, RP11-262H14.5, WDR86, ZNF316, FIZ1, COL6A2, AKAP8L, PHRF1, NYNRIN, ABHD16B, VPS51, VWF, GPER1, ZNF598, ZBTB45P1, GAA, H4C14, CHRNG, ZIC4, CLDN5, CREBBP, ACVR1B, VWA1, UBQLN4,
EP400, DIPK1B, MTCL2, ZNF628, PAK4, COL6A1, CD248, ARHGAP39, MAPK8IP3, RNF26, EMC10, BCL9, ZNF282, ZNF467, FAM181A, CTC1, ZNF768, TTYH2, NCDN, RMND5B, SETD1A, GATD3, AL034550.1, MYO9B, ROR2,
LRRC4B, CROCC, TMEM94, WDR74, NRXN2, NISCH, EFS, KCNH2, OBSCN, JMJD8, ARRDC1, RNF44, APCDD1, OGFOD3, ZNF618, CTXN1, CILP2, MAU2, JMJD4, ADCY5, LLGL2, TRAPPC5, NPHP4, ZNF444, VPS37D,
CCDC78, UNC5B, CLDN3, SLC12A7, CTBP1, TBL3, TCF7L1, RNF43, POMGNT2, NEURL4, AC007192.4, CRIPAK, WASH2P, TBC1D10B, MXRA8, RHBDD3, PCGF2, TBL2, HS6ST1P1, TRAPPC12, CLSTN1, IFT140, TRMT61A, SLC35E2B, LRP10,
CLCN7, TBCD, IGSF8, ADGRA2, DGKZ, SPTBN2, PNMA8B, ZNF324, PPP1R13B, PREX1, PRKD2, DDX54, GPR137, BOC, UNKL, MED26, CNNM3, MGAT1, NOC2LP1, ZMYM3, NT5DC2, GRK2, BAIAP3, TLE2, VASH1
